Gene list: CPCN
Species: Homo sapiens
Database: Harmonizome dataset CCLE Cell Line Gene CNV Profiles
Description: disease: carcinoma, small cell (Cell Line Ontology, CLO_0002602)
Set type: cell line
Association: gene-cell line associations by copy number variation of gene across cell lines
Measurement: copy number variation by microarray

High copy number (1026):
POU4F3 STARD4-AS1 NREP LOC100132891 TSLP MAN2A1 STARD4 EYA1 LOC100289673 PRELID2 MSC SLC25A46 GRXCR2 PSD3 CAMK4 WDR36 TMEM232 TRPA1 TCERG1 GPR151 PPP2R2B LARS1 RBM27 PLAC8L1 SH3RF2
ZNF71 LRRIQ3 MIR1208 MIR1207 MIR548M TENT5D TBX22 PCAT1 TAF9B TJP2 KDM1B P2RY10 ITM2A LPAR4 MIR4328 RTL3 MAGT1 ATP7A PGK1 CYSLTR1 GPR174 PGAM4 COX7B TPMT NHLRC1
MIR1206 TXNRD1 CAP2 TGIF2LX FAM8A1 H3C3 H2BC3 H1-1 H4C1 H3C1 TRIM38 H4C2 H3C2 H2BC4 H2AC6 H1-6 H4C3 H1-2 MIR1205 H2AC4 HFE DEK H1-3 H2BC8 H2AC8
H3C6 H2BC5 H1-4 H3C7 H2BC9 H4C7 H4C6 H4C8 H2BC10 H3C8 H4C5 H3C4 H2BC7 H2AC7 H4C4 H2BC6 RPP40 PPP1R3G MIR3691 LYRM4 ECI2 PRP4K FAM217A FAM50B TEX56P
MAGEE2 TTC3P1 MAGEE1 ATRX FGF16 PAX1 MIR548A1 HDGFL1 PRL NBAT1 CD24 CPXCR1 RNF144B MIR4645 C6orf62 GMNN RLIM NUP153 ID4 MBOAT1 NRN1 MIR511 SLC17A2 SLC17A1 SLC17A4
H2BC1 H2AC1 SLC17A3 SCGN H2AC2P MIR4639 MYLIP CASC8 KAAG1 MRS2 CDYL ABT1 HMGN4 FOXQ1 PRSS16 H4C9 LOC100270746 H2BC11 H2BC12 H2AC12 H2AC11 MIR3143 LINC00240 SH3BGRL BRWD3
HMGN5 RPS26P11 PABPC1L2B PBDC1 SERPINB1 LINC01600 GMDS-DT FOXF2 NRSN1 FOXC1 NAP1L6P PABPC1L2A HCG23 BTNL2 HLA-DRA TDP2 WRNIP1 PXDC1 KLHL4 SOX4 SCAND3 ZNF322 RIPOR2 GMPR GPX5
ABCB7 NAP1L3 FAM133A STMND1 TUBB2B SERPINB6 LINC01011 SERPINB9P1 SERPINB9 TUBB2A LOC100507194 BPHL NQO2 HTATSF1P2 POU5F1B RIPK1 GPLD1 ALDH5A1 KIAA0319 F13A1 BTN3A1 BTN2A2 BTN3A2 HCG11 LOC285819
BTN1A1 BTN2A3P BTN2A1 GUSBP2 ZSCAN23 GPX6 NAP1L2 CDX4 RTL5 XIST MIR374A MIR374B MIR421 MIR374C ZCCHC13 MIR545 FLJ44635 PIN4 ERCC6L IRF4 TAF7L CSTF2 CENPI TIMM8A DRP2
RPA4 ACOT13 MYLK4 ATXN1 MIR384 PVT1 RBM24 SSR1 SNRNP48 DSP E2F3 RPS4X TSTD3P KIF13A PSMG4 HULC SLC35B3 LOC100506207 BTN3A3 ZNF391 ZNF204P VN1R10P POM121L2 EYA4 ZKSCAN4
ZSCAN26 NKAPL ZSCAN9 TOB2P1 ZSCAN12 TSBP1 COQ3 PGBD1 PNISR MAP2K4P1 USP45 JPX SLC16A2 DTNBP1 FAXC CARMIL1 NOX1 SYTL4 TNMD HNRNPH2 SRPX2 GLA ARMCX6 ARMCX1 NALF2
PJA1 LOC285768 CDKAL1 MIR1204 OR12D2 OR11A1 OR2H1 OR12D3 MAS1L OR10C1 RPS6KA6 TRIM27 POU3F4 LOC401242 LOC100129636 ZNF311 OR2W1 OR2B3 OR2J3 CYLC1 CASC15 BMP6 TXNDC5 NEXMIF ZDHHC15
PRDM13 CITED1 PHKA1 HUS1B CMAHP CCNC SCARNA27 EEF1E1 BLOC1S5 EEF1E1-BLOC1S5 PIP5K1P1 OR5V1 OR14J1 BLOC1S5-TXNDC5 GPR63 NDUFAF4 FHL5 UFL1 MUC21 MUC22 HCG9 LOC100130357 TBC1D7 ZNF184 ZKSCAN3
ZSCAN31 AGER AGPAT1 PBX2 RNF5 GPSM3 NOTCH4 EGFL8 PPT2-EGFL8 PPT2 LOC100507547 PRRT1 FKBPL NHSL2 GCNA OGT CXCR3 INGX FTX LOC643486 GFOD1 H3C10 LOC100131289 H2BC13 H2BC14
H2AC13 H2AC14 H4C11 H4C12 H2BC15 H2AC15 ZNF165 ZSCAN12P1 MIR548AN RPL36A-HNRNPH2 ARMCX4 BTK RPL36A TSPAN6 ARMCX3 ARMCX2 ZKSCAN8 ZSCAN16 MUCL3 LY86-AS1 TMEM14B TMEM14C MAK LINC02915 MIR4643
GABBR1 HLA-F MOG ZFP57 UBD HLA-F-AS1 IFITM4P HLA-G SNORD32B OR2H2 LINC01015 LOC554223 HCG4 CHM HDX PARG PARGP1 RREB1 HDAC8 TSG1 EPHA7 GMDS GCM2 SYCP2L OR2J2
TSLIG3B JMJD7 SPRED1 RASGRP1 LINC02694 HLA-C PLA2G4B JMJD7-PLA2G4B CD83 NOL7 RANBP9 MCUR1 SLC22A23 TRIM31 TRIM40 TRIM10 TRIM15 TRIM26 HLA-L RNF39 POLR1H PPP1R11 MMS22L C6orf15 PSORS1C2
CDSN HLA-J HCG27 PSORS1C1 POU5F1 TCF19 POU3F2 PSORS1C3 POLR1HASP KLHL32 FBXL4 CCHCR1 RNF182 GDPD2 DLG3 TNXA CYP21A1P CYP21A2 C4B DXO WHR1 MIR1236 SKIC2 C4B_2 C4A
NELFE TEX11 NLGN3 MED12 NONO FOXO4 SNX12 ITGB1BP2 IL2RG GJB1 CXorf65 ZMYM3 TSIX TAF1 LOC100132741 LINC00891 TFAP2A TFAP2A-AS1 MIR5689 LINC00518 LY86 OR2B6 H1-5 H2AC16 H4C13
H3C11 PCDH19 P2RY4 AWAT1 PDZD11 ARR3 RAB41 MANEA MIR2113 CFB SNORD48 EHMT2 HSPA1B HSPA1A SLC44A4 NEU1 SNORD52 ZBTB12 C2 SNHG32 HSPA1L LSM2 SFTA2 VARS2 MIR4640
DDR1 GTF2H4 C6orf52 GCNT2 VARS1 VWA7 SAPCD1 HIVEP1 EDN1 RIOK1 MIR4464 PLA2G4D BACH2 PLA2G4E EHD4 MIR4310 PHACTR1 MAPKBP1 SIRT5 HCG18 HCG17 HLA-B LTA HCG22 KIF4A
ELOVL2-AS1 KNSTRN ELOVL2 NCR3 TNF LST1 LTB PHGR1 DISP2 H3C12 H2BC17 OR2B2 H2AC17 PCDH11X MRPL42P5 GPR176 MRC1 XKRX RPUSD2 AIF1 CCDC9B CFAP206 EFNB1 ANKRD63 SRP14
EIF2AK4 PAK1IP1 APOM BAG6 SNORA38 PRRC2A CLIC1 MPIG6B DDAH2 MSH5-SAPCD1 MSH5 TMCO5A MIR676 AWAT2 OTUD6A SMIM13 ERVFRD-1 TMEM170B MDC1 TUBB NRM PPP1R18 ITPKA AKIRIN2 ORC3
MICA HLA-A HCP5 GJA10 LTK TYRO3 XRCC6P5 MIR626 MGA MIR627 SPTBN5 TMEM87A RPP21 TRIM39-RPP21 TRIM39 LYRM2 IVD MDN1 SNORD117 MCCD1 DDX39B ATP6V1G2-DDX39B CHST14 BAHD1 SNORD84
NFKBIL1 ATP6V1G2 ADTRP NEDD9 ATF6B SLC7A3 CHIC1 ARL13A TRMT2B PAK6-AS1 BUB1B PAK6 OIP5 OIP5-AS1 CHP1 BMF LINC01590 PLCB2 DGAT2L6 NDUFAF1 NUSAP1 C6orf163 SMIM8 SPACA1 EXD1
ZC3H12B LAS1L FRMD8P1 MIR1468 MIR4646 LY6G5C LY6G5B CSNK2B GPANK1 C6orf47 LY6G6C LY6G6E LY6G6D LY6G6F ABHD16A DACH2 POF1B ZNF711 UBE2DNL RARS2 SLC35A1 UBR1 CDAN1 HAUS2 LRRC57
PABPC5 RTF1 TTBK2 HCG26 AMER1 MAP3K7 MICB ASB12 RPAP1 GANC CAPN3 FLOT1 IER3 VPS39 CASP8AP2 PLA2G4F THBS1 SRSF12 PNRC1 PM20D2 GABRR1 HLA-E UBE2J1 RRAGD SRP14-DT
HTR1E CGA EDA2R STARD8 YIPF6 EDA ZNF292 GJB7 EXOC2 FUT9 TGM5 TGM7 ZSCAN29 EPB42 LCMT2 MAPDA CCNDBP1 TMEM62 C6orf136 DHX16 MIR877 ATAT1 ABCF1 PPP1R10 GNL1
MRPS18B PRR3 SNAP23 HEPH ZNF106 STARD9 TUBGCP4 CSNK1A1P1 ANKRD6 MTMR8 GABRR2 RNGTT BLOC1S6 MYC AR ZC4H2 ELL3 EIF3J EIF3J-DT APOOL CTDSPL2 HCG4B KATNBL1 GJD2 DUOX1
DUOXA1 DUOXA2 MIR4510 LOC145845 DPH6-DT KNL1 TP53BP1 SHF CAGE1 TBX18 ZMYM5 SNHG5 SNORD50A SNORD50B SERF2 MIR1282 SERINC4 HYPK MFAP1 SERF2-C15ORF63 ARHGEF9 FSIP1 RIPPLY2 CEP162 MIR147B
COXFA4L3 SLC30A4 MRAP2 HMGN2P46 RAD51-AS1 GCHFR RMDN3 DNAJC17 C15orf62 MIR211 MTMR10 FAN1 SYNCRIP CCDC32 ZFYVE19 SNX14 TMEM35A TERB2 IGBP1 OPHN1 KLF13 JARID2 LOC283710 PDIA3 EMC7
PGBD4 PATL2 GOLM2 B2M MIR223 SATL1 SLC28A2 SPG11 TRPM1 LPCAT4 NUTM1 NOP10 EMC4 SLC12A6 MEIS2 AVEN UPRT CHRM5 MAP1A PIN4P1 PRSS35 WDR76 SPIN4 CNR1 GATM
AFG2B CYB5R4 RAD51 TMCO5B UBE3A SUPT3H HERC2P10 NT5E PPP1R14D MIR3942 OTUD7A CATSPER2P1 TRIM69 VSIG4 GOLGA6L7 ANP32AP1 ZNF770 AQR SLC12A7 CDIN1 NSMCE3 ACTC1 FARS2 SQOR RWDD2A
PGM3 SNAP91 SNORD115-47 SNORD115-42 SNORD115-45 SNORD115-44 SNORD115-48 SNORD115-41 SNORD115-40 LOC100289656 PDCD6IPP2 TENT5A GREM1 INO80 WHAMMP2 RHOV UBE3D DOP1A DLL4 ME1 OR5P2 HERC2 MIR4715 SNORD115-1 FRMD5
LINC01012 GOLGA8B SNORD115-20 SNORD115-23 SNORD115-22 SNORD115-25 SNORD115-24 SNORD115-26 SNORD115-28 SNORD115-37 SNORD115-33 SNORD115-30 PWAR4 SNORD115-34 SNORD115-35 SNORD115-38 SNORD115-39 SNORD115-14 SNORD115-16 SNORD115-17 SNORD115-27 SNORD115-18 SNORD115-19 SNORD115-13 SPINT1
VPS18 MSN CHAC1 SNORD115-2 IRAK1BP1 HMGN3-AS1 PWAR1 SNHG14 TJP1 IBTK LINC00929 ATP10A LINC01278 GABRA5 ENTREP2 FZR1 DOHH CACTIN-AS1 TBXA2R CACTIN GIPC3 MFSD12 TEKTIP1 HMG20B PIP5K1C
TJP3 SNORD115-21 SNORD115-31 SNORD115-15 SNORD115-32 OCA2 SCG5 ELOVL4 TTK ZFR2 APBA3 MATK MRPL54 RAX2 SMIM24 SH3BGRL2 SNORD116-5 SNORD116-7 SNORD116-2 SNORD116-8 SNORD116-6 PHIP HMGN3 SNORD116-9 SNORD116-3
SNORD116-25 SNORD116-27 SNORD116-21 SNORD116-10 SNORD116-12 SNORD116-24 SNORD116-26 SNORD116-22 SNORD116-23 SNORD116-28 SNORD116-4 SNORD116-1 SNORD116-20 SNORD116-29 SNORD116-19 SNORD116-18 SNORD116-11 SNORD116-13 SNORD116-15 SNORD116-14 SNORD116-17 SNORD116-16 SNORD64 SNORD107 SNORD108
PWARSN PWAR5 DUOX2 TPBG APBA2 GNA15 S1PR4 GNA11 COPS2 NDUFAF4P1 MIR4716 FMN1 MIR637 DAPK3 SNORD37 EEF2 NMRK2 ATCAY TLE6 TLE5 THOP1 SGTA ZNF556 ZNF554 ZNF555
SLC39A3 DIRAS1 TLE2 ZNF57 ZNF77 LCA5 ZBTB20 GABRB3 PPIP5K1 NPAP1 SNURF LINC01621 SECISBP2L NCLN DPH6 LOC100128714 ZBTB7A PIAS4 NFIC SLC12A1 FBN1 PWRN1 CELF5 HTR1B CTXN2
HERC2P9 BCKDHB EID1 CEP152 SHC4 SNORD115-3 SNORD115-4 SNORD115-6 MAP2K2 SLC24A5 MYEF2 DUT SNORD115-7 SNORD115-8 SNORD115-43 SNORD115-29 SNORD115-36 SNORD115-11 SNORD115-10 SPIN2A SIRT6 CREB3L3 GALK2 PTPRS SNRPN
ZNRF4

Low copy number (571):
GML, CERS1, GDF1, CT45A5, MYH4, ZNF587B, UPF1, ZNF814, ZNF417, SH3RF3, LOC100505718, MYH2, SLC39A10, CBY2, SLC7A2, KLHL29, PGA3, PGA4, IRAK4, PUS7L, RPS7P5, AGAP6, GREM2, PRAMEF17, PRAMEF16,
PRAMEF20, PRAMEF19, LOC391003, SLC8A1, ANGPTL7, MTOR-AS1, MTOR, SRM, EXOSC10, STK17A, GGT3P, FBXO2, FBXO6, MAD2L2, FBXO44, UBIAD1, DISP3, MASP2, TARDBP, CIROZ, LOC392196, ZNF705D, MIR4632, RNU6-48P, CFAP107,
AADACL4, DHRS3, DRAXIN, NPPB, NPPA-AS1, NPPA, KIAA2013, GGT7, DAZL, DPH3, OXNAD1, PDPN, PRAMEF12, TNFRSF1B, DFFA, AADACL3, CENPS-CORT, CORT, CENPS, PGD, MIIP, AGTRAP, MTHFR, CLCN6, TIMP4,
MIR3714, PLCL2, OXSM, LINC00692, NGLY1, MIR563, RBP7, LZIC, NMNAT1, CTNNBIP1, LRRC38, PIK3CD-AS1, PIK3CD, TNFRSF8, FGD5-AS1, MRPS25, SUSD5, MBD5, EPM2AIP1, MIR4442, TOP2B, MIR128-2, DCLK3, MKRN2OS, TSEN2,
PDCD6IP, NR1D2, LINC00691, TAMM41, EOMES, MIR4270, UBP1, METTL6, SH3BP5-AS1, CAPN7, COL6A4P1, LRRC3B, NXN, ANKRD28, PRSS45P, SLC2A7, USP17L7, VENTXP7, MIR885, USP17L2, MKRN2, CASZ1, FAM66D, GPD1L, CCDC174,
UBE4B, SNORA7A, RPL32, PLOD1, TMEM40, MFN2, SGO1-AS1, SGO1, GRIP2, NR2C2, TMPPE, FBXL2, MIR429, MIR200B, MIR200A, LOC100133267, DEFB130A, PP2D1, B3GALT6, C1QTNF12, SATB1, LSM3, ENO1-AS1, ENO1, XPC,
BRK1, HDAC11, CMC1, FANCD2OS, LOC401052, CIDECP1, EMC3, FANCD2, BRPF1, OGG1, CAMK1, ARPC4, CPNE9, TADA3, PRRT3, JAGN1, CIDEC, CRELD1, PRRT3-AS1, IL17RE, THRB-AS1, MIR4792, PTGER3, VHL, AZI2,
COLQ, HACL1, FNDC10, MIB2, EAF1, CA6, GPR157, MIR34A, SLC2A5, GHRL, GHRLOS, LINC00852, TRANK1, ZNF860, DYNC1LI1, CMTM6, FAM194C, CAV3, CPTP, TAS1R3, DVL1, RBSN, MXRA8, PUSL1, INTS11,
SCNN1D, ACAP3, LINC01342, FGD5, KIF1B, KLHL17, HES4, PLEKHN1, PERM1, ISG15, EIF1B, NOC2L, SAMD11, CRTAP, RAB5A, TNFRSF18, TTLL10, UBE2J2, MIR4791, APRG1, CCR4, CCK, NKIRAS1, LHFPL4, RPL15,
NUP210, RPUSD3, MTMR14, IL17RC, CHCHD4, TLCD4-RWDD3, SSU72, ATAD3A, TMEM240, BTD, SLC22A13, FARP1, OXSR1, SH3BP5, NEK10, EXD3, RPSA, SNORA62, SNORA6, MSRA, CSRNP1, MOBP, XIRP1, WDR48, GORASP1,
CCR8, SEC13, CNOT10, STT3B, LINC00606, RFTN1, CMTM8, HRH1, SLC6A1-AS1, CCNL2, LOC148413, MRPL20, AURKAIP1, ANKRD65, VWA1, TMEM278, CAND2, ACVR2B-AS1, LOC100130417, RPL14, ZNF620, ZNF621, ZNF619, EFHB, TNFRSF4,
SDF4, LOC339862, HIGD1A, GOLGA4, MYD88, ACVR2B, RAD18, MIR26A1, PLCD1, VILL, STAC, ARPC4-TTLL3, TTLL3, MARCHF11, FGD5P1, UBE2E1, CYP8B1, KRABD1, SLC25A38, KAT2B, SSUH2, TTC21A, OSBPL10-AS1, TATDN2, SLC4A7,
ENTPD3, KCNH8, SS18L2, ATAD3C, ATAD3B, TMEM43, ZBTB47, NKTR, ACKR2, LINC00312, TRIM71, MLH1, CALML6, TMEM52, FAM41C, CCDC13-AS1, CCDC13, KLHL40, WNT7A, LRRFIP2, THUMPD3-AS1, SETD5, ACAA1, DLEC1, TPRXL,
LINC00620, POMGNT2, ZNF662, CX3CR1, LYZL4, NBAS, XCR1, VAMP3, GNB1, SLC6A1, OXTR, SEC22C, SLC45A1, THAP3, PHF13, PRAMEF10, PRAMEF4, SCN11A, SNRK-AS1, SCN10A, SNRK, CYP4F12, EIF1B-AS1, GABRD, PRDM2,
CXCR6, THUMPD3, LINC00693, EXOG, HES5, PLCH2, SKI, FAAP20, ZCWPW2, DNAJC11, ABHD5, NADK, TCAIM, ZNF445, ZNF35, ZNF660, ZNF197, KIAA1143, ZNF502, ZNF501, ZKSCAN7, UTS2, ENTPD3-AS1, TMEM201, CCR1,
EXOSC7, CDCP1, CLEC3B, CCR9, H6PD, SLC6A6, TMEM158, TAS1R1, ARPP21, HHATL, LZTFL1, GASK1A, B3GALT2, CCR3, MIR138-1, TMEM42, MIR564, TGM4, CCR5, CCR2, KIF15, CCRL2, TNFRSF9, SPSB1, LIMD1,
LIMD1-AS1, PARK7, LARS2-AS1, TTC34, MMEL1, HNRNPCL2, SLC6A20, CRIPTO, PPARG, ALS2CL, PRSS50, LOC100132146, LRRC2, PRSS46P, THRB, RER1, PEX10, LOC100129534, SACM1L, PRXL2B, SLC22A14, ATP2B2, PER3, TOPAZ1, CMTM7,
SLC6A11, ZDHHC3, RTP3, PANK4, LMCD1, ERRFI1, MIR551A, SYN2, NOL9, PLEKHG5, TNFRSF25, CLASP2, HES2, ESPN, MIR4252, LINC00115, MIR4251, PRDM16-DT, ACTRT2, TMIE, VGLL4, LOC115110, MIR4689, RNF223, AGRN,
VPS13D, ZBTB48, RPL22, GPR153, HES3, RNF207, XYLB, TPRG1L, WRAP73, UBE2E2, RAF1, TNFRSF14, GADL1, KLHL21, PTH1R, VIPR1, LTF, PRSS42P, ICMT, LARS2, BHLHE40, SMIM1, GFOD3P, LRRC47, C1orf174,
LINC01134, LINC01346, RERE, MYRIP, MIR4417, DNAH7, LOC284661, DFFB, C1orf159, NRADDP, CCDC12, LINC01128, MYL3, LRRN1, CLSTN1, KCNAB2, KAZN, ANO10, MEGF6, ISL2, CNTN4-AS2, MIR4790, EDEM1, BHLHE40-AS1, ARHGEF16,
CTNNB1, CCDC27, CFAP74, CHD5, MORN1, TRNT1, CCZ1B, NBEAL2, MIR3136, MIR4306, KIF9, UBA3, SLC35E2B, MMP23B, ARL8B, ARL6IP5, GLB1, FYCO1, ACOT7, CRBN, FKSG29, MIR623, SCN5A, GPR27, PROK2,
TMF1, ITGA9, LMOD3, CEP104, MIR4443, CAMP, CDC25A, SPINK8, NME6, ZNF589, TREX1, PLXNB1, ATRIP, CCDC51, TMA7, CSPG5, UBAC2-AS1, PTPN23, RARB, EGOT, PCCA-AS1, KLHL18, SETD2, TGFBR2, KIF9-AS1,
LINC00870, SLC15A1, TMTC4, MMP23A, MIR425, IMPDH2, DALRD3, NDUFAF3, WDR6, MIR191, P4HTM, ELP6, TM9SF2, IL5RA, MIR4793, NPHP4, IP6K2, UCN2, SHISA5, GPR183, GPR18
